Disease: Brown-Vialetto-Van Laere syndrome 2
Species: Mus musculus
Database: Alliance of Genome Resources disease annotations
Description: A Brown-Vialetto-Van Laere syndrome that is characterized by early childhood onset of sensorineural deafness, bulbar dysfunction, and severe diffuse muscle weakness and wasting of the upper and lower limbs and axial muscles, resulting in respiratory insufficiency and that has material basis in homozygous or compound heterozygous mutation in the SLC52A2 gene on chromosome 8q24.
Identifier: DOID:0080786
Synonyms: BVVLS2; riboflavin transporter deficiency, type 2; RTD2; SCABD2; spinocerebellar ataxia with blindness and deafness 2
Parent terms: is a Brown-Vialetto-Van Laere syndrome; is a autosomal recessive disease
Evidence codes: IEA electronic annotation

Associated genes (1):
- Slc52a2 (solute carrier protein 52, member 2): implicated via orthology, IEA based on SLC52A2 (Hsa)
